Organism: Mus musculus
Source: miEAA, GO Annotations indirect mature

microRNAs (6):
- mmu-miR-290a-5p
- mmu-miR-706
- mmu-miR-10a-5p
- mmu-miR-339-5p
- mmu-miR-10b-5p
- mmu-miR-292a-5p

microRNA set: outer mitochondrial membrane protein complex (GO:0098799)
